# NRAS

Organism: Homo sapiens
Source: miEAA, miRTarBase mature

microRNAs (76):
- hsa-let-7a-5p
- hsa-let-7b-5p
- hsa-let-7c-5p
- hsa-miR-1193
- hsa-miR-124-3p
- hsa-miR-1303
- hsa-miR-145-5p
- hsa-miR-148b-3p
- hsa-miR-181a-5p
- hsa-miR-20a-5p
- hsa-miR-2113
- hsa-miR-214-3p
- hsa-miR-218-5p
- hsa-miR-219b-3p
- hsa-miR-2276-3p
- hsa-miR-2278
- hsa-miR-2392
- hsa-miR-2467-3p
- hsa-miR-25-3p
- hsa-miR-2681-5p
- hsa-miR-26a-5p
- hsa-miR-27a-3p
- hsa-miR-27b-3p
- hsa-miR-3123
- hsa-miR-3143
- hsa-miR-3160-5p
- hsa-miR-3190-3p
- hsa-miR-32-5p
- hsa-miR-3613-3p
- hsa-miR-363-3p
- hsa-miR-3650
- hsa-miR-3662
- hsa-miR-367-3p
- hsa-miR-3925-5p
- hsa-miR-425-5p
- hsa-miR-4257
- hsa-miR-4468
- hsa-miR-4480
- hsa-miR-4490
- hsa-miR-4537
- hsa-miR-4686
- hsa-miR-4719
- hsa-miR-4772-3p
- hsa-miR-4774-5p
- hsa-miR-513a-5p
- hsa-miR-518d-5p
- hsa-miR-518e-5p
- hsa-miR-518f-5p
- hsa-miR-519a-5p
- hsa-miR-519b-5p
- hsa-miR-519c-5p
- hsa-miR-520c-5p
- hsa-miR-520g-5p
- hsa-miR-522-5p
- hsa-miR-523-5p
- hsa-miR-526a-5p
- hsa-miR-543
- hsa-miR-548b-3p
- hsa-miR-548u
- hsa-miR-5585-3p
- hsa-miR-6077
- hsa-miR-642a-3p
- hsa-miR-642b-3p
- hsa-miR-6833-5p
- hsa-miR-7-5p
- hsa-miR-7109-3p
- hsa-miR-7114-5p
- hsa-miR-7161-5p
- hsa-miR-8068
- hsa-miR-877-3p
- hsa-miR-922
- hsa-miR-92a-3p
- hsa-miR-92b-3p
- hsa-miR-944
- hsa-miR-98-3p
- hsa-miR-98-5p
